Ebl
Homo sapiens, Enrichr library Jensen TISSUES

Set type: genes or proteins expressed in a tissue or cell type
Resource: http://tissues.jensenlab.org/

Genes (9):
ATP5MC1, ATP5MC2, ATP5MC3, IP6K1, IP6K2, MT-TE, MT-TY, SHC4, TUBB4B
